induction of bacterial agglutination
Gallus gallus, Gene Ontology annotations

Any process in which infecting bacteria are clumped together by a host organism.

Identifier: GO:0043152
Parent terms: is a antibacterial humoral response
Aspect: biological process
Evidence codes: IEA electronic annotation

Genes annotated directly (1):
- FGB (fibrinogen beta chain): involved in, IEA
